GLT1D1 (Homo sapiens): relations recorded in curated interaction databases

GLT1D1 interacts with ASAH1 (IntAct/BioGRID) [PMID 28514442, 33961781]; HSP90B1 (IntAct/BioGRID) [PMID 30021884]; RUFY3 (IntAct/BioGRID) [PMID 28514442, 33961781]; UBB (IntAct/BioGRID) [PMID 28514442, 33961781].